# leaf trichome, trichome

Organism: Oryza sativa
Source: Plant Cell Marker DataBase
Tissue: trichome

Markers, experimental evidence (1):
- LOC4341722 (AP2-like ethylene-responsive transcription factor AIL5): PMID 31767151

Plant Ontology: PO:0006504
